Organism: Homo sapiens
Source: ChEA3, Enrichr query co-occurrence library
Content: the 300 genes that most often appear with the factor in gene lists submitted for enrichment analysis

Co-occurring genes (298):
EGR1, PXDN, HOOK2, NCOA3, CTDSP2, PDPK1, BHLHE40, JUN, POLR1G, ITM2C, SRCAP, GNPDA1, CCND1, CHD6, HHAT, DDIT4, ZFHX3, TRAF3, PKN1, LRIG1, IRF2BP2, GDF15, NCOR2, MKNK2, FANCA,
FSCN1, ID3, IRS2, FOS, GATD3, HOOK1, SOX4, PRNP, DDR2, MELTF, TNS3, BCOR, FEM1C, ID1, CELSR1, PRKCSH, AURKB, SERPINB8, DPYSL2, TSC22D3, MRTFA, FOSL2, RHOB, NIBAN1, GADD45B,
AHNAK, HSPB1, CDKN1A, PCDHB16, KLF6, ABLIM1, BTG2, ATP2B4, TXNIP, PLXND1, ZFP36L1, ZNF768, COL18A1, NFIC, SERPINH1, NFIX, CXXC5, SMAD3, PTP4A3, CHD7, BCL9L, DUSP12, ZNF48, PLXNB2, THBS1,
MLF2, TIMP2, LCOR, KCTD15, SMAD7, EPHA2, NRP1, NFIA, ABCA1, SLC2A3, MYC, GSE1, NAV1, ZBTB7A, TSC22D1, CIRBP, ZMYND8, H1-0, ERGIC1, HSPG2, HIP1, IRS1, LMNA, AGO2, EPRS1,
DLEC1, GRB10, MYH9, PLPPR3, CCN2, DHX8, CHST15, SORL1, FADS1, ACTB, CIC, CCN1, JUP, SMIM29, EPB41L1, POLR1B, TNRC18, PLXNA1, ID2, DUSP6, FKBP5, STC2, NHSL3, ZNF395, JARID2,
FOXK1, SLC7A5, FLNB, KLF4, BCL6, HMGA1, MRPS12, CKB, RNASE12, NEDD4L, DNPEP, ARID5B, VCAN, NOTCH2, ADM, LDLR, LONP1, RERE, MACF1, RTL6, LAMC1, NEURL1, NAV2, IER2, FASN,
CDK6, CCND2, TPM1, POPDC1, SGK1, EGFR, NDRG1, SVIL, ZNF362, COL5A1, KLF13, TRIB1, PTK7, MYOF, NPPC, FBRS, EEF2, SLC22A5, PFKFB3, PIGU, SLC7A1, NR3C1, MARCKSL1, SLC12A7, ZNF512B,
AGRN, FGFR1, MARCKS, PRKCA, SREBF1, SOX9, FSTL1, ABCB1, NREP, NES, ADGRG1, LARP1, CDC42EP4, SDC1, RBFOX2, MAP1B, ULK1, JUNB, SLC38A1, ARID1A, CD9, ZC3H4, NR2F2, ADGRA2, HMGA2,
KDM6B, ASS1, CEBPB, UHRF1, CYP1B1, ZFP36L2, BIN1, TBC1D16, VGLL4, ACTN1, PLEC, NOTCH1, RAI14, TUBA1A, ATF3, ATP1A1, CHEK2, CUX1, WEE1, CADM1, TCF7L1, SQSTM1, DBN1, TRPS1, IGFBP4,
FAM171A1, SPEN, HIVEP2, ABR, B3GNT2, KHSRP, SORBS3, VEGFA, IRF2BPL, EFNA2, SATB2, VIM, CHD4, CDKN1C, ADGRL1, BCL11A, PATZ1, RREB1, NOTCH3, CXCR4, FZD9, SLC6A6, H2AX, PIK3R1, ARL4C,
PPP1R15A, DHRS3, HNRNPF, PRSS23, CSTB, PGF, SSBP2, SOCS3, CAPN2, DAB2IP, SLC1A5, PITRM1, UBTF, OSER1, ZCCHC24, CLU, NOL4L, ZNF703, IFI6, ATP1B1, EFNB2, FOXO3, MIDN, COL1A1, BRD2,
SBK1, SERPINE1, CXCL10, ANTXR1, ALDOA, SMAD6, LGALS3BP, TUBB2A, SETD1B, HNRNPU, PLPP3, BCAT1, GATAD2A, ITGA3, ZNF609, ITGA6, MN1, MRC2, KLF10, BAMBI, MAP2K3, MCAM, TNFRSF1A

Transcription factor: ZNF629 (zinc finger protein 629)
